abnormal mitochondrial crista morphology
Schizosaccharomyces pombe, PomBase single-locus phenotype annotations

A physical cellular phenotype observed in the vegetative growth phase of the life cycle in which the size, shape, or structure of the mitochondrial cristae is abnormal.

Identifier: FYPO:0005419
Synonyms: abnormal mitochondrial crista morphology during vegetative growth; abnormal mitochondrial cristae morphology
Parent terms: is a abnormal mitochondrial morphology

Genes whose perturbation gives this phenotype (6):
- mic19 (protein Mic19): mic19delta (deletion, microscopy) PMID:38692277
- mic10 (MICOS complex subunit mic10): mic10delta (deletion, microscopy) PMID:38692277
- yta12 (m-AAA protease Yta12): yta12delta (deletion, microscopy) PMID:21354177
- mmc1 (protein Mmc1): mmc1delta (deletion, microscopy) PMID:38692277
- mic26 (protein Mic26): mic26delta (deletion, microscopy) PMID:38692277
- mic60 (MICOS complex subunit Mic60): mic60delta (deletion, microscopy) PMID:38692277
